microRNA set: miRNA catabolic process (GO:0010587)
Species: Homo sapiens
Database: miEAA, GO Annotations indirect mature

microRNAs (198):
hsa-let-7a-3p, hsa-let-7a-5p, hsa-let-7b-5p, hsa-let-7d-5p, hsa-let-7e-5p, hsa-miR-100-5p, hsa-miR-101-3p, hsa-miR-106a-5p, hsa-miR-106b-5p, hsa-miR-107, hsa-miR-10a-5p, hsa-miR-1234-3p, hsa-miR-124-3p, hsa-miR-125a-5p, hsa-miR-125b-5p, hsa-miR-1262, hsa-miR-1277-5p, hsa-miR-1278, hsa-miR-128-3p, hsa-miR-129-5p, hsa-miR-140-5p, hsa-miR-1470, hsa-miR-151a-3p, hsa-miR-1537-5p, hsa-miR-15b-5p,
hsa-miR-16-5p, hsa-miR-17-5p, hsa-miR-181a-5p, hsa-miR-181b-5p, hsa-miR-181c-5p, hsa-miR-181d-5p, hsa-miR-184, hsa-miR-186-5p, hsa-miR-190a-3p, hsa-miR-192-5p, hsa-miR-196a-5p, hsa-miR-196b-3p, hsa-miR-198, hsa-miR-202-5p, hsa-miR-203a-3p, hsa-miR-205-3p, hsa-miR-20a-5p, hsa-miR-20b-5p, hsa-miR-215-5p, hsa-miR-216b-5p, hsa-miR-218-5p, hsa-miR-2276-5p, hsa-miR-2681-5p, hsa-miR-26a-5p, hsa-miR-26b-5p,
hsa-miR-302a-3p, hsa-miR-302b-3p, hsa-miR-302c-3p, hsa-miR-302d-3p, hsa-miR-302e, hsa-miR-302f, hsa-miR-30a-5p, hsa-miR-30b-5p, hsa-miR-30c-5p, hsa-miR-30d-5p, hsa-miR-30e-5p, hsa-miR-3133, hsa-miR-3163, hsa-miR-3194-5p, hsa-miR-32-5p, hsa-miR-3201, hsa-miR-323a-5p, hsa-miR-328-5p, hsa-miR-335-5p, hsa-miR-337-3p, hsa-miR-3529-5p, hsa-miR-361-5p, hsa-miR-3613-3p, hsa-miR-3667-3p, hsa-miR-3685,
hsa-miR-369-3p, hsa-miR-370-3p, hsa-miR-372-3p, hsa-miR-373-3p, hsa-miR-374a-5p, hsa-miR-374b-5p, hsa-miR-376a-2-5p, hsa-miR-377-3p, hsa-miR-379-5p, hsa-miR-380-3p, hsa-miR-380-5p, hsa-miR-383-3p, hsa-miR-384, hsa-miR-3916, hsa-miR-3922-5p, hsa-miR-3924, hsa-miR-3927-3p, hsa-miR-410-3p, hsa-miR-4270, hsa-miR-4317, hsa-miR-4434, hsa-miR-4438, hsa-miR-4441, hsa-miR-4453, hsa-miR-4469,
hsa-miR-4476, hsa-miR-450b-5p, hsa-miR-4516, hsa-miR-4536-5p, hsa-miR-4538, hsa-miR-4641, hsa-miR-4666b, hsa-miR-4667-3p, hsa-miR-4668-5p, hsa-miR-4676-5p, hsa-miR-4685-5p, hsa-miR-4691-5p, hsa-miR-4701-3p, hsa-miR-4718, hsa-miR-4731-5p, hsa-miR-4753-5p, hsa-miR-4755-5p, hsa-miR-4791, hsa-miR-4795-5p, hsa-miR-4797-5p, hsa-miR-484, hsa-miR-498-5p, hsa-miR-4999-5p, hsa-miR-5006-3p, hsa-miR-5009-3p,
hsa-miR-5011-3p, hsa-miR-5011-5p, hsa-miR-507, hsa-miR-5089-5p, hsa-miR-512-3p, hsa-miR-519d-3p, hsa-miR-520a-3p, hsa-miR-520b-3p, hsa-miR-520c-3p, hsa-miR-520d-3p, hsa-miR-520e-3p, hsa-miR-520g-3p, hsa-miR-520h, hsa-miR-521, hsa-miR-526b-3p, hsa-miR-557, hsa-miR-5589-5p, hsa-miR-563, hsa-miR-5681b, hsa-miR-5692b, hsa-miR-5692c, hsa-miR-570-3p, hsa-miR-5703, hsa-miR-575, hsa-miR-576-3p,
hsa-miR-6076, hsa-miR-6083, hsa-miR-619-5p, hsa-miR-625-3p, hsa-miR-625-5p, hsa-miR-642a-5p, hsa-miR-6504-3p, hsa-miR-6506-5p, hsa-miR-651-3p, hsa-miR-6516-3p, hsa-miR-6734-3p, hsa-miR-6736-5p, hsa-miR-6749-3p, hsa-miR-6754-5p, hsa-miR-6756-3p, hsa-miR-6759-3p, hsa-miR-6760-5p, hsa-miR-6770-5p, hsa-miR-6792-3p, hsa-miR-6792-5p, hsa-miR-6795-5p, hsa-miR-6797-3p, hsa-miR-6807-5p, hsa-miR-6831-5p, hsa-miR-6837-5p,
hsa-miR-6845-3p, hsa-miR-6858-3p, hsa-miR-6872-3p, hsa-miR-6876-5p, hsa-miR-6878-5p, hsa-miR-6885-3p, hsa-miR-6885-5p, hsa-miR-6887-5p, hsa-miR-6892-3p, hsa-miR-7107-5p, hsa-miR-7109-5p, hsa-miR-7113-5p, hsa-miR-7151-3p, hsa-miR-769-3p, hsa-miR-8070, hsa-miR-8485, hsa-miR-876-3p, hsa-miR-877-3p, hsa-miR-9-5p, hsa-miR-92a-3p, hsa-miR-92b-3p, hsa-miR-93-5p, hsa-miR-96-5p
